# Giant neutrophil granules

Organism: Homo sapiens
Source: Human Phenotype Ontology gene annotations

The presence of abnormally large granules in neutrophils. This finding can be appreciated on a peripheral blood smear. The finding is characteristic of Chediak Higashi syndrome. The giant granules are derived from azurophil granules, whereas peroxidase-negative granules are not involved in their formation.

Genes with this phenotype in their diseases (1):
- LYST (lysosomal trafficking regulator): Chediak-Higashi syndrome (OMIM:214500, 11/11)

Identifier: HP:0032499
Parent terms: is a Abnormal neutrophil morphology
